# OBESITY-RELATED TRAITS

Organism: Homo sapiens
Source: Enrichr library GWAS Catalog 2025
Set type: genes mapped to variants associated with a trait
Resource: https://www.ebi.ac.uk/gwas

Genes (657):
KCNIP4, AADACL4, CTNNA3, EBF1, GPAT3, PLPPR5, ARHGEF28, ANKS1B, C2CD4C, GCH1, TACC2, AIM2, TEX35, MACROH2A1, PBX4, NPM2, RPS6KB1, CDH4, BMP2, SGCD, PKP2, INCA1, TOMM20, DCTD, RASAL2,
AOPEP, SIPA1L1, IREB2, TUBGCP6, RASEF, SHANK2, ELOVL6, RNF2, SEMA5A, CEP152, SERPING1, CA8, KCNK5, MPRIP, TM9SF2, TSBP1, ALLC, MAX, CPEB4, OR52K1, RAB6A, ABCC9, LEMD2, DDIAS, DAPL1,
MAFB, RGS7, PRKD1, VSIG10, NTM, MBOAT7, FARP1, FHOD3, CRCT1, TMEM18, TIMP2, TMEM82, ADAMTSL1, KPNA3, SDK1, RIMS4, CYP2E1, ZNF446, HS3ST4, TGFA, SLC28A3, TTLL7, RIDA, ANO10, SLC25A2,
SH3GL2, OR52M1, SP110, SPINK1, MOXD1, SRSF10, MYB, RHPN2, RIN2, WNT4, SYNE3, CSAD, FGGY, SRRM4, OR10J1, DLGAP1, RBBP6, ABHD2, KLHL31, LRRC7, CCND2, ENPP1, UBTD1, SSTR4, SLC8A1,
SLCO3A1, MYO1B, CIMIP1, ARMC1, OTUD7B, FUT8, SEMA3A, AAR2, RADIL, OSMR, NIBAN1, CSF1, FSCB, MPP7, TMEM45B, ZNF470, CBS, TMED9, ASIC2, OR10J5, RAB17, SAMD4A, ANAPC1, HR, VGLL3,
NIPSNAP3B, MMD, CHST11, AUTS2, CCN5, PPARGC1B, NCKAP1L, TMEM178A, AEBP2, PKN3, CYB561D1, FAM180A, FOXD2, SLC30A8, BICC1, NREP, PRTFDC1, CLYBL, GRK5, SLC6A5, GRIN3A, CACNA2D1, KCNN3, PKD2L1, COQ4,
ACAD8, FMOD, RAB28, SYT1, SRP14, SORBS1, TLL1, BDP1, SLC35A1, DRD1, FBXL7, ATXN7L1, GRIK2, WHRN, CEP72, KCTD15, DAOA, THBS2, FCSK, PDCL, LMTK1, EEF1AKMT2, HDAC9, RAD51B, HECW1,
KMO, USP6NL, PIK3C3, PAX5, DCHS2, ADAMTS19, AOAH, PDE4D, PCSK2, PTPRN2, GRID2, WDR59, EQTN, TGFBRAP1, SOX11, KCNV2, KLHL29, CCDC91, MDGA2, CLEC16A, ACTR3B, ADH5, SLC36A4, GPRC5B, PYROXD2,
ESR1, GPR141, ISG20, UVSSA, BACH2, PATJ, GCN1, ENAH, WDR11, GLRX5, TRUB2, CD109, NAP1L1, DEFB128, DBI, TAFA2, FOXE1, STON2, MYO16, FTO, SNX29, PLOD2, NXT1, RHOT1, KCNN2,
TMEM132D, BAK1, RSU1, CFAP299, LPP, FERD3L, MYO15A, KDM8, HMGCLL1, ZEB2, TPGS2, CDC50B, CFAP418, LIPC, SERPINA12, MTUS2, PLEKHG1, COL4A1, KDM4C, B3GAT2, GABRB1, CAMK1D, NFE2L3, ODAD2, PHACTR2,
PNRC2, CPLX2, OR5T3, SLMAP, MC4R, PFDN4, CRYBG2, PRSS55, GPC5, CCDC33, PPM1H, COX15, IPMK, BTBD3, CPT1A, MYO3A, GUCY1A2, SPAG16, CCDC69, HMBOX1, EHF, APOA5, RARS2, LRRK2, SRL,
CIMAP1B, XPA, HMOX1, PIP4K2A, SNRNP48, RSBN1L, ANKRD16, YTHDC1, B3GALT1, CABCOCO1, HEPHL1, MBNL2, CARD9, NRG3, HDAC7, FUT2, SCRN1, TOM1L1, CDK5R2, FAM53B, SAMD13, PZP, OLFML3, PLA2G2D, PALM2AKAP2,
GALR1, ANKS1A, ADORA3, MYO3B, ECE1, ARAP2, RESF1, KLK4, TPRN, EPSTI1, FBP1, MAPK15, PLEKHG6, RFC3, RSBN1, FAM185A, PRM1, CCR2, CHRNA3, ATP8B3, DHX57, GTF2E1, UBXN7, UNC5C, CCR3,
GSG1L, DENND3, PKP4, DLC1, ARHGAP28, NELL1, JDP2, DEUP1, MOV10L1, FHDC1, BAIAP2L1, FCER1A, MSRB2, UBXN11, SLC4A1, TRAPPC9, ACKR1, POM121C, PTPRD, NBEAL1, GRIA1, RTN4R, TLR4, KCNB1, FGFRL1,
CPSF2, E2F3, CEP83, NLRP8, PSD3, PVALB, UGT2B7, ATP12A, ADGRL2, MXD3, KLRK1, PCF11, CELA1, AATF, ICA1, SAMD4B, MAGI3, KLHL23, ADCYAP1, ORC3, RABL3, TBX5, CACTIN, TICRR, ADSS2,
ARHGAP24, TSC2, CELF2, NAV2, ASTN2, MAGI2, EPHA6, TTC8, CHN2, KIRREL1, GASK1A, FYB2, CD46, MBOAT1, TMC2, ADGRV1, HLX, CACNB2, CWC27, KCNK15, SETD4, PSAT1, IFNGR2, TP53TG3B, LRATD2,
DYNC1I1, MLN, TCFL5, RP1L1, DPP10, CD83, UBE3A, S100P, SMIM20, CREBBP, AK8, COLEC12, GPSM3, EFNA1, PRDM5, PARP4, MATK, UMODL1, SPAG17, CC2D2A, FAS, PKNOX2, ENTREP2, WDPCP, HPD,
INSC, MTNR1B, AFG1L, HERPUD2, BCAS3, NIPBL, VWA5A, SLC19A3, UNC13A, BRAT1, TSEN34, FAM110A, ZNF804A, DSTYK, SUPT3H, ETS1, LGSN, PUM3, NXPH1, ITPR1, KLHL1, RNFT1, RYR2, NOS1AP, IL10RA,
NACC1, AFAP1L1, PCBD1, MNDA, ZNF585B, SNRPN, GALNT13, CAMK2A, LINGO2, TRPC4, TBXAS1, RLN3, TRIB1, PRKG1, RBFOX1, XDH, ABLIM1, ITGBL1, SLIT1, ARHGEF10L, DCP1B, CRYL1, MAEA, CSMD1, DCDC2C,
MRPS24, ACMSD, ERBB3, CDH2, TBL2, OLFM1, SPECC1, TFPT, DPYSL5, RICTOR, ZBTB46, EDEM3, IGSF11, ALKBH5, GRXCR1, ADCY5, POLD1, SPTB, PDZD2, ZNF536, MRPL48, AGMO, SLC22A23, AP4B1, LIPG,
CUL9, FSIP1, CDKAL1, GMDS, ECI2, CRACR2B, SYT6, HAS2, EVA1A, PANK4, HIGD1A, PLGRKT, ANKAR, LRFN2, TRIM67, CHL1, CD93, NPAP1, ACTL8, PAK5, MTERF1, PAK6, SQOR, SAMD5, NOX4,
CCDC27, CLTB, POU3F2, RNASE1, EEPD1, CITED2, ZC3H4, SLC29A3, IGSF9B, PMEPA1, OLFM4, CD53, ECT2, SORCS2, HTATIP2, MRPS22, CFAP77, DCLK1, PMS1, SPNS3, ITGB7, SLC25A48, DSC3, SUSD1, DLG5,
PRMT9, NOX5, PPP1R12B, NOTCH4, MVB12B, SLC22A11, CYLC2, ZNF217, MACROD2, PARD6A, TWIST1, DSCAM, SPOCK3, CADM1, FICD, SCG5, METTL15, IL1RN, FOXL1, ABO, NUP153, ILF3, ARHGAP11A, PLD5, PCDH7,
HPS1, NCEH1, NMNAT2, BET1, LHPP, DDX60L, NRF1, DMRT1, DOCK8, PTDSS1, UBXN2A, TUBD1, FBXO47, MPHOSPH6, COL23A1, EDNRA, NAV1, NDUFA8, PTPN22, ANO2, ICOS, PKHD1L1, ARPC2, ELAVL4, PHTF2,
KIF6, ARHGEF3, SMYD3, ACBD7, IFI16, ADAMTS20, RFC5, RAMP1, KLKB1, TANK, ATAD2B, DCC, DLG2, ASB3, MYO10, OR2A5, TMOD1, CDH20, HPSE2, KBTBD11, TENM4, SGCZ, SHISA6, CTCFL, RNFT2,
BICD1, CNTN5, BTBD8, NUDT7, LAYN, TREX1, SS18, CUTC, PLEKHS1, FAM209B, RASSF10, CCDC13, KCNJ2, EXT1, EMX2, CLDN23, PHTF1, SNRK, UBR2, GREB1, NALF1, CNTNAP2, SLC46A3, FSTL1, STIM2,
TMEM229B, ZPR1, PCDH18, GTF2B, GPC6, RASGEF1A, LNPK
